# positive regulation of cell-cell adhesion mediated by integrin (GO:0033634)

Organism: Homo sapiens
Source: miEAA, GO Annotations indirect mature

microRNAs (145):
hsa-let-7g-3p, hsa-miR-103a-3p, hsa-miR-106a-5p, hsa-miR-106b-5p, hsa-miR-10a-3p, hsa-miR-10b-5p, hsa-miR-124-3p, hsa-miR-1249-5p, hsa-miR-125a-5p, hsa-miR-125b-5p, hsa-miR-1271-5p, hsa-miR-1275, hsa-miR-145-5p, hsa-miR-146a-5p, hsa-miR-155-5p, hsa-miR-17-5p, hsa-miR-182-5p, hsa-miR-1825, hsa-miR-186-3p, hsa-miR-186-5p, hsa-miR-192-5p, hsa-miR-199a-5p, hsa-miR-199b-5p, hsa-miR-20a-5p, hsa-miR-20b-5p,
hsa-miR-2114-5p, hsa-miR-214-3p, hsa-miR-215-5p, hsa-miR-26b-5p, hsa-miR-302a-3p, hsa-miR-302b-3p, hsa-miR-302c-3p, hsa-miR-302d-3p, hsa-miR-302e, hsa-miR-3064-5p, hsa-miR-3135b, hsa-miR-3155a, hsa-miR-3155b, hsa-miR-3165, hsa-miR-3191-3p, hsa-miR-34a-5p, hsa-miR-34c-5p, hsa-miR-3605-3p, hsa-miR-3652, hsa-miR-3677-3p, hsa-miR-3686, hsa-miR-372-3p, hsa-miR-373-3p, hsa-miR-4264, hsa-miR-4292,
hsa-miR-4308, hsa-miR-4430, hsa-miR-4438, hsa-miR-4446-3p, hsa-miR-4447, hsa-miR-4456, hsa-miR-4472, hsa-miR-4492, hsa-miR-4498, hsa-miR-449a, hsa-miR-449b-5p, hsa-miR-4505, hsa-miR-4510, hsa-miR-4525, hsa-miR-4640-5p, hsa-miR-4665-5p, hsa-miR-4694-3p, hsa-miR-4721, hsa-miR-4723-5p, hsa-miR-4726-5p, hsa-miR-4731-5p, hsa-miR-4735-5p, hsa-miR-4772-5p, hsa-miR-4775, hsa-miR-4778-5p,
hsa-miR-4779, hsa-miR-4781-5p, hsa-miR-4797-3p, hsa-miR-484, hsa-miR-5001-5p, hsa-miR-5010-5p, hsa-miR-5089-5p, hsa-miR-509-3-5p, hsa-miR-5093, hsa-miR-512-3p, hsa-miR-5195-3p, hsa-miR-519d-3p, hsa-miR-520a-3p, hsa-miR-520b-3p, hsa-miR-520c-3p, hsa-miR-520d-3p, hsa-miR-520d-5p, hsa-miR-520e-3p, hsa-miR-520g-3p, hsa-miR-520h, hsa-miR-524-5p, hsa-miR-526b-3p, hsa-miR-545-5p, hsa-miR-548au-3p, hsa-miR-5588-3p,
hsa-miR-5589-5p, hsa-miR-5698, hsa-miR-570-3p, hsa-miR-5787, hsa-miR-590-3p, hsa-miR-6079, hsa-miR-6090, hsa-miR-6127, hsa-miR-6129, hsa-miR-6130, hsa-miR-6133, hsa-miR-619-5p, hsa-miR-625-5p, hsa-miR-626, hsa-miR-6504-3p, hsa-miR-6504-5p, hsa-miR-6506-5p, hsa-miR-6507-5p, hsa-miR-6508-3p, hsa-miR-6512-3p, hsa-miR-6515-5p, hsa-miR-671-5p, hsa-miR-6720-5p, hsa-miR-6779-3p, hsa-miR-6791-5p,
hsa-miR-6797-5p, hsa-miR-6807-5p, hsa-miR-6828-5p, hsa-miR-6842-3p, hsa-miR-6849-3p, hsa-miR-6853-5p, hsa-miR-6870-5p, hsa-miR-6876-3p, hsa-miR-6880-5p, hsa-miR-7111-5p, hsa-miR-7151-3p, hsa-miR-762, hsa-miR-7847-3p, hsa-miR-8071, hsa-miR-885-3p, hsa-miR-92b-5p, hsa-miR-93-5p, hsa-miR-940, hsa-miR-96-5p, hsa-miR-98-5p
